Relations of Homo sapiens CTBP2 in curated interaction databases, through Pathway Commons

CTBP2 interacts with ABI3 (BioGRID) [PMID 30585266]; ACAT2 (BioGRID) [PMID 30585266]; ACE2 (BioGRID) [PMID 36057605]; ACTG1 (IntAct/BioGRID) [PMID 21988832]; AGXT2 (BioGRID) [PMID 30585266]; AKTIP (IntAct/BioGRID/HPRD) [PMID 16189514]; AMOTL1 (BioGRID) [PMID 30585266]; ANG (IntAct) [PMID 28777577]; APP (BioGRID) [PMID 21832049]; AR (BioGRID) [PMID 34585037]; ARF5 (BioGRID) [PMID 35831314]; ARHGAP44 (BioGRID) [PMID 30585266]; ARL15 (BioGRID) [PMID 30585266]; ATR (BioGRID) [PMID 30585266]; ATXN1 (IntAct) [PMID 32814053]; ATXN1L (BioGRID) [PMID 16713569]; BAZ2B (IntAct/BioGRID/HPRD) [PMID 16189514, 25416956, 32296183]; BCAS3 (IntAct/BioGRID) [PMID 25416956]; BCAS4 (BioGRID) [PMID 25416956]; BCL3 (IntAct/BioGRID) [PMID 20547759, 21988832]; BIRC2 (BioGRID) [PMID 32553630]; BIRC3 (BioGRID) [PMID 30948266, 32553630]; BIRC5 (BioGRID) [PMID 30585266]; BRCA1 (IntAct) [PMID 29656893]; BRD3 (BioGRID) [PMID 30554943].
CTBP2 interacts with BRD4 (BioGRID) [PMID 32416067]; C15orf39 (BioGRID) [PMID 21988832]; CAAP1 (BioGRID) [PMID 30585266]; CACNB1 (IntAct/BioGRID) [PMID 32296183]; CACNB2 (IntAct/BioGRID) [PMID 32296183]; CACNB3 (IntAct/BioGRID) [PMID 32296183]; CACNB4 (IntAct/BioGRID) [PMID 32296183]; CAPN7 (IntAct/BioGRID) [PMID 32296183]; CARD19 (BioGRID) [PMID 30585266]; CARHSP1 (BioGRID) [PMID 30585266]; CASP8AP2 (BioGRID) [PMID 21988832]; CATSPER1 (IntAct/BioGRID) [PMID 32296183]; CBS (BioGRID) [PMID 30585266]; CBX4 (BioGRID/HPRD) [PMID 9858600]; CBX6 (BioGRID) [PMID 33961781]; CCDC120 (IntAct/BioGRID) [PMID 32296183]; CCNF (BioGRID) [PMID 36114006]; CCNH (IntAct/BioGRID) [PMID 21988832]; CCR5 (IntAct/BioGRID) [PMID 21988832]; CDC23 (BioGRID) [PMID 30585266]; CDC25C (BioGRID) [PMID 27432908]; CDKAL1 (BioGRID) [PMID 30585266]; CDKN2A (BioGRID) [PMID 16508011]; CEP131 (BioGRID) [PMID 30585266]; CEP68 (IntAct/BioGRID) [PMID 32296183].
CTBP2 interacts with CFTR (IntAct/BioGRID) [PMID 26618866, 29924966, 36012204]; CKMT1A (BioGRID) [PMID 24981860]; CKMT1B (BioGRID) [PMID 24981860]; CLPP (BioGRID) [PMID 32628020]; CNOT9 (BioGRID) [PMID 30585266]; COPA (BioGRID) [PMID 30585266]; CREBBP (BioGRID) [PMID 35271311]; CSNK2A1 (BioGRID) [PMID 35271311]; CSNK2A2 (BioGRID) [PMID 35271311]; CSNK2B (BioGRID) [PMID 35271311]; CSTF2 (IntAct/BioGRID) [PMID 32296183]; CTBP1 (IntAct/DIP/BioGRID/HPRD) [PMID 9858600, 16702210, 21988832, 24722188, 25228645, 25416956 and 16 more]; CTNNB1 (BioGRID) [PMID 27684187, 30585266]; CTPS1 (BioGRID) [PMID 26344197]; CTPS2 (IntAct/BioGRID) [PMID 21988832]; CTSB (BioGRID) [PMID 35831314]; CUL3 (BioGRID) [PMID 35563538]; CUL4A (BioGRID) [PMID 30585266, 30945288]; CUL4B (BioGRID) [PMID 30585266, 34026424]; CUL7 (BioGRID) [PMID 30585266]; CWC15 (BioGRID) [PMID 33961781]; CWC22 (IntAct/BioGRID) [PMID 26496610]; DCAF6 (BioGRID) [PMID 36688959]; DCAF7 (IntAct/BioGRID) [PMID 35016035, 35271311]; DCN (BioGRID) [PMID 30585266].
CTBP2 interacts with DDB1 (BioGRID) [PMID 30585266]; DDX19B (BioGRID) [PMID 22863883]; DDX31 (BioGRID) [PMID 30585266]; DLG1 (BioGRID) [PMID 30585266]; DMRTB1 (IntAct/BioGRID) [PMID 25416956, 26871637]; DNAJB6 (BioGRID) [PMID 33961781]; DNM1 (BioGRID) [PMID 35831314]; DNMT1 (BioGRID) [PMID 30585266]; DPH1 (BioGRID) [PMID 30585266]; DTNB (IntAct/BioGRID) [PMID 32296183]; DUSP21 (IntAct/BioGRID) [PMID 32296183]; DVL2 (IntAct/BioGRID) [PMID 21988832]; DYRK1B (IntAct/BioGRID) [PMID 23602568, 32707033]; EAPP (BioGRID) [PMID 30585266]; ECT2 (BioGRID) [PMID 22990118]; EEF1D (HPRD) [PMID 10567582]; EGFR (BioGRID) [PMID 24797263]; EGLN3 (IntAct/BioGRID) [PMID 26972000, 32296183]; EHMT1 (BioGRID/HPRD) [PMID 16702210]; EHMT2 (BioGRID/HPRD) [PMID 16702210, 19754958]; EIF4G1 (IntAct/BioGRID) [PMID 32296183]; ELAC2 (HPRD) [PMID 9858600]; ELOVL5 (BioGRID) [PMID 30585266]; ENKD1 (IntAct/BioGRID) [PMID 32296183]; EP300 (BioGRID/HPRD) [PMID 16356938, 19754958, 30110629, 30585266, 35271311].
CTBP2 interacts with ERAP2 (BioGRID) [PMID 30585266]; ESR1 (IntAct/BioGRID) [PMID 23403292, 31527615]; ESR2 (BioGRID) [PMID 29509190]; EXD2 (DIP) [PMID 26807646]; EXO1 (DIP) [PMID 26807646]; FBP1 (BioGRID) [PMID 30585266]; FBXW11 (BioGRID) [PMID 30585266]; FHL3 (IntAct/BioGRID/HPRD) [PMID 12556451, 27107012]; FLI1 (IntAct/BioGRID) [PMID 25416956]; FOXB1 (IntAct/BioGRID) [PMID 25609649]; FOXE1 (IntAct/BioGRID) [PMID 25609649]; FOXF2 (BioGRID) [PMID 33961781]; FOXI2 (IntAct/BioGRID) [PMID 25609649]; FOXO3 (BioGRID) [PMID 36688959]; FOXP1 (IntAct/BioGRID) [PMID 25609649, 30585266]; FOXP2 (IntAct/BioGRID) [PMID 21653829, 25416956, 32296183]; FOXQ1 (IntAct/BioGRID) [PMID 25609649]; FOXS1 (IntAct/BioGRID) [PMID 25609649]; FUNDC1 (IntAct/BioGRID) [PMID 25416956]; FZR1 (BioGRID) [PMID 33306668]; GALK1 (BioGRID) [PMID 30585266]; GAPDH (BioGRID) [PMID 30585266]; GATA4 (BioGRID) [PMID 35182466]; GATAD2A (BioGRID) [PMID 30585266]; GATAD2B (BioGRID) [PMID 35271311].
CTBP2 interacts with GCNT1 (BioGRID) [PMID 30585266]; GDAP1 (BioGRID) [PMID 30585266]; GDF5 (BioGRID) [PMID 30585266]; GDF6 (BioGRID) [PMID 30585266]; GGT6 (BioGRID) [PMID 30585266]; GLCE (BioGRID) [PMID 30585266]; GLIS2 (IntAct/BioGRID) [PMID 32296183]; GPALPP1 (IntAct/BioGRID) [PMID 26496610]; GPR107 (BioGRID) [PMID 30585266]; GRHL1 (IntAct) [PMID 35013237]; H2BC21 (BioGRID) [PMID 35271311]; H3-4 (BioGRID) [PMID 12700765]; H3C13 (BioGRID) [PMID 30585266]; H3C14 (BioGRID) [PMID 30585266]; H3C15 (BioGRID) [PMID 30585266]; HCFC1 (BioGRID) [PMID 30585266]; HDAC1 (IntAct/BioGRID) [PMID 28947780, 30585266, 33961781, 35271311, 36414381]; HDAC2 (IntAct/BioGRID) [PMID 19754958, 28947780, 30585266, 35271311, 35831314, 36414381]; HELZ (IntAct/BioGRID) [PMID 27173435]; HEMGN (BioGRID) [PMID 32296183]; HIC1 (IntAct/BioGRID) [PMID 16762039, 19486893, 20547755]; HIC2 (BioGRID) [PMID 30585266, 35271311]; HIPK2 (BioGRID) [PMID 30585266]; HK2 (BioGRID) [PMID 30585266]; HMCES (BioGRID) [PMID 35831314].
CTBP2 interacts with HNRNPL (BioGRID) [PMID 28611215]; HOXA5 (IntAct/BioGRID) [PMID 32296183]; HOXB5 (IntAct/BioGRID) [PMID 25416956, 32296183]; HOXC5 (IntAct/BioGRID) [PMID 32296183]; HSPA8 (BioGRID) [PMID 27684187]; HTT (IntAct) [PMID 32814053]; IFI27 (BioGRID) [PMID 30585266]; IGFBP1 (IntAct/BioGRID) [PMID 28514442]; IKZF1 (IntAct/BioGRID) [PMID 21516116, 25416956, 28514442, 32296183, 33961781]; IKZF2 (IntAct/BioGRID) [PMID 25416956]; IKZF3 (IntAct) [PMID 32296183]; IL24 (BioGRID) [PMID 30585266]; INTS9 (BioGRID) [PMID 30585266]; IPO7 (BioGRID) [PMID 30585266]; ISCA1 (BioGRID) [PMID 30585266]; JUN (IntAct) [PMID 25609649]; KAT2B (BioGRID) [PMID 20363750, 30585266]; KCNIP3 (BioGRID) [PMID 16787403]; KDM1A (IntAct/BioGRID) [PMID 25228645, 28947780, 30585266, 35271311, 36414381]; KDM4C (IntAct/BioGRID) [PMID 24981860]; KIZ (BioGRID) [PMID 30585266]; KLF12 (IntAct/BioGRID) [PMID 35140242]; KLF3 (IntAct/BioGRID/HPRD) [PMID 9724649, 12556451, 32296183, 35140242]; KLF4 (BioGRID) [PMID 25228645]; KLF8 (IntAct/BioGRID/HPRD) [PMID 10756197, 35140242].
CTBP2 interacts with KYNU (IntAct/BioGRID) [PMID 32296183]; LCMT2 (BioGRID) [PMID 30585266]; LCOR (IntAct/BioGRID) [PMID 12535528, 25416956, 27705803, 28514442, 31515488, 33961781 and 1 more]; LCORL (IntAct/BioGRID) [PMID 24981860, 32296183]; LMO4 (IntAct/BioGRID) [PMID 32296183]; LRRK2 (IntAct) [PMID 31046837]; LST1 (BioGRID) [PMID 30585266]; MAP7 (BioGRID) [PMID 33961781]; MAPK10 (BioGRID) [PMID 30585266]; MAPK6 (BioGRID) [PMID 30585266]; MAPK8 (BioGRID) [PMID 30585266]; MAPT (IntAct) [PMID 35063084]; MARF1 (IntAct/BioGRID) [PMID 27173435]; MARK3 (IntAct/BioGRID) [PMID 26496610]; MBD3 (BioGRID) [PMID 35271311]; MCM7 (BioGRID) [PMID 30585266]; MDC1 (IntAct) [PMID 29656893]; MDM2 (BioGRID/HPRD) [PMID 12867035, 21057548]; MECOM (BioGRID/HPRD) [PMID 9724649, 23858473, 30462309]; MED23 (IntAct/BioGRID) [PMID 25281560]; MFAP1 (BioGRID) [PMID 30585266]; MKI67 (BioGRID) [PMID 35831314]; MKLN1 (BioGRID) [PMID 30585266]; MKRN2 (BioGRID) [PMID 32460013]; MMUT (BioGRID) [PMID 30585266].
CTBP2 interacts with MOXD1 (BioGRID) [PMID 30585266]; MRE11 (DIP) [PMID 26807646]; MRM3 (BioGRID) [PMID 30585266]; MRPS7 (IntAct/BioGRID) [PMID 28514442]; MSI2 (BioGRID) [PMID 30585266]; MSRB3 (IntAct/BioGRID) [PMID 32296183, 33961781]; MTA1 (BioGRID) [PMID 35271311]; MTA2 (BioGRID) [PMID 30585266]; MTMR7 (BioGRID) [PMID 27432908]; MVD (IntAct/BioGRID) [PMID 26496610]; MYC (BioGRID) [PMID 29467282, 30415952, 36424410]; MYLK4 (BioGRID) [PMID 33961781]; NAPB (BioGRID) [PMID 30585266]; NDRG1 (BioGRID) [PMID 30585266]; NEK6 (IntAct/BioGRID) [PMID 32296183]; NFKB1 (BioGRID) [PMID 30585266]; NFKB2 (BioGRID) [PMID 30585266]; NOL4 (IntAct/BioGRID/HPRD) [PMID 16189514, 25416956]; NOL4L (IntAct/BioGRID) [PMID 25416956, 35271311]; NPEPPS (BioGRID) [PMID 30585266]; NQO2 (BioGRID) [PMID 30585266]; NR2C2 (BioGRID) [PMID 30463901]; NRBP1 (BioGRID) [PMID 30585266]; NRIP1 (IntAct/BioGRID/HPRD) [PMID 15060175, 16189514]; NUDT2 (BioGRID) [PMID 30585266].
CTBP2 interacts with NUFIP2 (BioGRID) [PMID 35831314]; NUPR1 (BioGRID) [PMID 32780723]; OMG (BioGRID) [PMID 30585266]; PAX5 (BioGRID) [PMID 25609649, 30585266]; PBDC1 (BioGRID) [PMID 30585266]; PCBP1 (BioGRID) [PMID 27684187]; PGAP6 (BioGRID) [PMID 30585266]; PHAX (BioGRID) [PMID 30585266]; PHGDH (BioGRID) [PMID 30585266]; PLCB1 (IntAct/BioGRID) [PMID 25416956]; PLEKHA4 (BioGRID) [PMID 31091453]; PLK1 (BioGRID) [PMID 30585266]; PLXDC2 (BioGRID) [PMID 30585266]; PNN (HPRD) [PMID 15542832]; PNPO (BioGRID) [PMID 30585266]; POLA1 (BioGRID) [PMID 30585266]; POLD1 (BioGRID) [PMID 30585266]; POLR1H (BioGRID) [PMID 30585266]; POLR2A (BioGRID) [PMID 30585266]; PPP1R15A (IntAct/BioGRID) [PMID 21988832]; PRCD (BioGRID) [PMID 30585266]; PRDM16 (BioGRID) [PMID 30462309, 33961781]; PRDX1 (BioGRID) [PMID 30585266]; PRDX6 (BioGRID) [PMID 30585266]; PRKN (BioGRID) [PMID 35256949, 35509820, 35987950].
CTBP2 interacts with PROX1 (IntAct/BioGRID) [PMID 21988832]; PSMF1 (BioGRID/HPRD) [PMID 16189514]; PTPN23 (BioGRID) [PMID 35831314]; QARS1 (IntAct/BioGRID) [PMID 32296183]; RAB11FIP1 (IntAct/BioGRID) [PMID 26496610]; RAB3B (BioGRID) [PMID 30585266]; RAD51 (BioGRID) [PMID 30585266]; RAI2 (IntAct/BioGRID/HPRD) [PMID 16189514, 25416956]; RASGRF2 (IntAct/BioGRID) [PMID 32203420]; RBBP4 (BioGRID) [PMID 35271311]; RBBP8 (IntAct/DIP/BioGRID) [PMID 21988832, 26807646, 31636387]; RBBP8NL (IntAct/BioGRID) [PMID 32296183]; RBM26 (IntAct/BioGRID) [PMID 26496610]; RBM4 (IntAct/BioGRID) [PMID 26496610]; RCOR1 (IntAct/BioGRID) [PMID 19754958, 25228645, 28947780, 33961781, 35271311, 36414381]; RCOR2 (BioGRID) [PMID 30585266]; RECQL4 (BioGRID) [PMID 29229926, 30585266]; RELA (BioGRID) [PMID 30585266]; RIMBP3 (IntAct/BioGRID) [PMID 25416956]; RNF135 (IntAct/BioGRID) [PMID 32296183]; RPL17 (IntAct/BioGRID) [PMID 21988832]; RPL7A (IntAct/BioGRID) [PMID 21988832]; RPS28 (IntAct/BioGRID) [PMID 21988832]; RPS29 (IntAct/BioGRID) [PMID 21988832]; RPS4X (IntAct/BioGRID) [PMID 21988832].
CTBP2 interacts with RUNX1 (BioGRID) [PMID 17635584, 30585266]; RUNX2 (BioGRID) [PMID 30585266]; SDCBP (IntAct/BioGRID) [PMID 32296183]; SECTM1 (BioGRID) [PMID 30585266]; SERBP1 (BioGRID) [PMID 33961781]; SGK3 (BioGRID) [PMID 36736316]; SGTA (BioGRID) [PMID 22863883]; SHISA6 (IntAct/BioGRID) [PMID 32296183]; SIT1 (BioGRID) [PMID 30585266]; SKP2 (BioGRID) [PMID 30585266]; SLC35F2 (BioGRID) [PMID 35271311]; SLCO4C1 (BioGRID) [PMID 30585266]; SLFN11 (BioGRID) [PMID 30585266]; SMAD6 (BioGRID) [PMID 24850914]; SMN1 (BioGRID) [PMID 30585266]; SMN2 (BioGRID) [PMID 30585266]; SNTG1 (BioGRID) [PMID 33961781]; SOCS2 (BioGRID) [PMID 30585266]; SOX13 (IntAct/BioGRID) [PMID 21988832, 30585266, 32296183, 33961781]; SOX2 (BioGRID) [PMID 21532573]; SOX6 (IntAct/BioGRID/HPRD) [PMID 11504872, 35140242]; SPRTN (BioGRID) [PMID 23254330]; SSX2IP (BioGRID) [PMID 30585266]; STAU1 (BioGRID) [PMID 30585266]; STOML2 (BioGRID) [PMID 30585266].
CTBP2 interacts with STUB1 (BioGRID) [PMID 23410750]; STX11 (BioGRID) [PMID 21988832]; SYNJ2 (BioGRID) [PMID 30585266]; SYT6 (BioGRID) [PMID 33961781]; TAAR1 (BioGRID) [PMID 30585266]; TASP1 (BioGRID) [PMID 30585266]; TCF19 (BioGRID) [PMID 30585266]; TCF7 (BioGRID) [PMID 30585266]; TCF7L1 (BioGRID) [PMID 30585266]; TCF7L2 (BioGRID) [PMID 30585266]; TEAD3 (IntAct/BioGRID/HPRD) [PMID 16189514]; TGIF1 (IntAct/BioGRID/HPRD) [PMID 16189514, 21516116, 25416956, 25910212]; THAP1 (BioGRID) [PMID 30585266]; THAP11 (BioGRID) [PMID 33961781]; TIMMDC1 (BioGRID) [PMID 33961781]; TLE3 (BioGRID) [PMID 37689310]; TLE5 (IntAct/BioGRID) [PMID 32296183]; TMC1 (BioGRID) [PMID 30585266]; TMC3 (BioGRID) [PMID 30585266]; TNFAIP8 (BioGRID) [PMID 30585266]; TP53BP1 (IntAct) [PMID 29656893]; TRAK1 (BioGRID) [PMID 30585266]; TRIM25 (BioGRID) [PMID 29117863]; TRIM67 (BioGRID) [PMID 36215168]; TRIML2 (IntAct/BioGRID) [PMID 32296183].
CTBP2 interacts with TRNT1 (BioGRID) [PMID 22863883]; TRPS1 (BioGRID) [PMID 35271311]; TSHZ3 (IntAct/BioGRID) [PMID 25416956, 32296183]; TTC27 (BioGRID) [PMID 30585266]; TTC28 (BioGRID) [PMID 30585266]; TTC39B (BioGRID) [PMID 30585266]; TULP3 (BioGRID) [PMID 33187986]; UBAC1 (BioGRID) [PMID 30585266]; UBAP1 (BioGRID) [PMID 30585266]; UBAP2 (BioGRID) [PMID 30585266]; UBC (BioGRID) [PMID 16508011]; UBE2I (IntAct/BioGRID) [PMID 21988832]; UBE3A (BioGRID) [PMID 29511261]; UGT8 (BioGRID) [PMID 30585266]; UHRF2 (BioGRID) [PMID 27114453]; USP1 (BioGRID) [PMID 30585266]; VPS25 (BioGRID) [PMID 30585266]; VRTN (IntAct/BioGRID) [PMID 32296183]; VSX1 (BioGRID) [PMID 26186194]; WIF1 (BioGRID) [PMID 33961781]; WIZ (BioGRID/HPRD) [PMID 16702210, 35271311]; XIAP (BioGRID) [PMID 32553630]; XPO4 (BioGRID) [PMID 30585266]; XRCC6 (BioGRID) [PMID 21988832]; YBX2 (BioGRID) [PMID 30585266].
CTBP2 interacts with YIPF5 (BioGRID) [PMID 30585266]; ZBP1 (BioGRID) [PMID 21903422]; ZBTB18 (IntAct/BioGRID) [PMID 25416956, 32296183, 32971103, 33961781, 35800763, 36414381]; ZBTB42 (IntAct/BioGRID) [PMID 28514442, 32296183, 33961781]; ZC3H3 (IntAct/BioGRID) [PMID 26496610]; ZEB1 (BioGRID/HPRD) [PMID 9724649, 10359772, 10567582, 19754958, 25086746, 34462429 and 1 more]; ZEB2 (BioGRID/HPRD) [PMID 12714599, 35271311]; ZFPM1 (BioGRID/HPRD) [PMID 9724649, 21988832]; ZFPM2 (BioGRID/HPRD) [PMID 10438528, 10801815]; ZNF217 (IntAct/BioGRID) [PMID 17967884, 19754958, 26496610, 27684187, 35271311, 35831314 and 1 more]; ZNF219 (IntAct/BioGRID) [PMID 28514442, 33961781]; ZNF512B (BIND/IntAct/BioGRID) [PMID 15231748]; ZNF516 (IntAct/BioGRID) [PMID 28947780, 35271311]; ZNF750 (IntAct/BioGRID) [PMID 25228645, 25416956]; ZNF79 (BioGRID) [PMID 30585266]; ZSCAN4 (IntAct/BioGRID) [PMID 32296183].
CTBP2 is in a complex with CBX4 (CORUM) [PMID 12700765]; CDYL (CORUM) [PMID 12700765]; CTBP1 (CORUM) [PMID 12700765, 16287852]; EHMT1 (CORUM) [PMID 12700765]; EHMT2 (CORUM) [PMID 12700765]; HDAC1 (CORUM) [PMID 12700765]; HDAC2 (CORUM) [PMID 12700765]; KDM1A (CORUM) [PMID 12700765]; LCOR (CORUM) [PMID 12700765]; RCOR1 (CORUM) [PMID 12700765]; RCOR3 (CORUM) [PMID 12700765]; RREB1 (CORUM) [PMID 12700765]; SPEN (CORUM) [PMID 16287852]; ZEB1 (CORUM) [PMID 12700765]; ZEB2 (CORUM) [PMID 12700765]; ZNF217 (CORUM) [PMID 12700765]; ZNF516 (CORUM) [PMID 12700765].